cell adhesion mediator activity
Canis lupus familiaris, Gene Ontology annotations

The binding by a cell-adhesion protein on a cell surface to an adhesion molecule on another cell surface or an external substrate, to mediate adhesion of the cell to the external substrate or to another cell.

Identifier: GO:0098631
Synonyms: cell adhesion molecule; protein binding involved in cell adhesion
Parent terms: is a cell adhesion molecule binding
Child terms with annotated genes: cell adhesion receptor activity (3); laminin receptor activity (5); cell-cell adhesion mediator activity (35); cell-matrix adhesion mediator activity (9)
Aspect: molecular function
Evidence codes: IBA biological aspect of ancestor; IEA electronic annotation; ISS sequence or structural similarity

Genes annotated directly (7):
- CDH1 (cadherin 1): enables, IEA
- CNTN2 (contactin 2): enables, IEA
- MIP (major intrinsic protein of lens fiber): enables, ISS; IEA
- NECTIN3 (nectin cell adhesion molecule 3): enables, IBA; IEA
- PVR (PVR cell adhesion molecule): enables, IBA
- TMIGD1 (transmembrane and immunoglobulin domain containing 1): enables, IEA
- VCAM1 (vascular cell adhesion molecule 1): enables, IBA

Further genes annotated to more specific terms (51):
- A0A8I3Q0E9
- AGER (advanced glycosylation end-product specific receptor)
- BCAM (basal cell adhesion molecule)
- BSG (basigin)
- CD200 (CD200 molecule)
- CDH5 (cadherin 5)
- CLDN19 (claudin 19)
- CLDN3 (claudin 3)
- CLDN6 (claudin 6)
- CLDN9 (claudin 9)
- CLSTN2 (calsyntenin 2)
- CLSTN3 (calsyntenin 3)
- CNTN1 (contactin 1)
- CNTN3 (contactin 3)
- CNTN4 (contactin 4)
- CNTN5 (contactin 5)
- CNTN6 (contactin 6)
- DAG1 (dystroglycan 1)
- DSCAM (DS cell adhesion molecule)
- DSCAML1 (DS cell adhesion molecule like 1)
- EMILIN1 (elastin microfibril interfacer 1)
- EPCAM (epithelial cell adhesion molecule)
- ESAM (endothelial cell adhesion molecule)
- GLDN (gliomedin)
- ITGA10 (integrin subunit alpha 10)
- ITGA11 (integrin subunit alpha 11)
- ITGA2 (integrin subunit alpha 2)
- ITGA2B (integrin subunit alpha 2b)
- ITGA9 (integrin subunit alpha 9)
- ITGAL (integrin subunit alpha L)
- ITGAM (integrin subunit alpha M)
- ITGB1 (integrin subunit beta 1)
- IZUMO1 (izumo sperm-oocyte fusion 1)
- JAM3 (junctional adhesion molecule 3)
- LINGO3 (leucine rich repeat and Ig domain containing 3)
- LOC119881742 (receptor-type tyrosine-protein phosphatase F-like)
- LRRC4B (leucine rich repeat containing 4B)
- LRRC4C (leucine rich repeat containing 4C)
- MADCAM1 (mucosal vascular addressin cell adhesion molecule 1)
- MCAM (melanoma cell adhesion molecule)
- MYOT (myotilin)
- NFASC (neurofascin)
- NINJ1 (ninjurin 1)
- NPTN (neuroplastin)
- NRCAM (neuronal cell adhesion molecule)
- PTK7 (protein tyrosine kinase 7 (inactive))
- ROBO4 (roundabout guidance receptor 4)
- RPSA (ribosomal protein SA)
- SDK2 (sidekick cell adhesion molecule 2)
- SVEP1 (sushi, von Willebrand factor type A, EGF and pentraxin domain containing 1)
- VTN (vitronectin)
